Organism: Mus musculus
Source: miEAA, NPInter mature

microRNAs (6):
mmu-miR-5624-3p, mmu-miR-6540-5p, mmu-miR-3470a, mmu-miR-466h-5p, mmu-miR-202-3p, mmu-miR-466j

microRNA set: Fem1b
